Organism: Homo sapiens
Source: ChEA3 tissue library, upper GI
Content: genes co-expressed with the factor in samples of this tissue

Co-expressed genes (300):
MTRF1LP1, CHCHD2P3, TUBBP9, RP11-348H3.2, THSD7B, MTND1P15, TUBG1P, CLEC2B, LOXHD1, RP11-366M4.17, RP1-140K8.2, TPT1P1, RPL5P7, RP11-136C24.3, GAPDHP2, ZNF609, RP11-15B17.2, ZFP1, RP1-97D16.1, TTC31, RP11-416H1.1, RAC1P1, DCDC2B, RP11-883G10.1, AC111200.2,
CACHD1, TPTE2P1, FOXI2, ZNRF2P2, GRM2, CH17-431G21.1, RP11-814E24.1, RPL23AP16, PPIAL4G, ADAM18, ACTN3, BORCS7-ASMT, RP5-1107A17.2, RMND1, RPL7AP14, RP11-119F7.3, RP11-307P22.1, NOTCH2P1, RPS2P35, KCNA5, CLYBL, NR1D2, RAB23, ZSCAN9, UBA6,
NKX2-1, ROBO2, SPATA33, NPM1P46, LIN28A, CRYGD, RP11-1029F8.1, WFDC8, CHD9, FAM120C, MROH7, RP11-90D4.4, MTND2P32, ZMYM3, RPL21P112, RP11-415K20.1, PRMT8, EN2, PUDP, PNKDP1, HMGB3P20, RP11-315D16.2, RPL23AP93, CCT4P2, BTBD19,
AMD1P3, ENPP7P8, NPM1P8, UBALD2, BDNF, AC073065.3, ZNF280C, CDC23, RPL21P17, PALS1, UNC93B6, CPED1, RP11-697N18.1, CDK6, DNMBP, CEP78, PAPOLA, PGPEP1, FBXW10, AC013439.4, MTCL1, SEC31B, DLGAP3, ZNF603P, MZT1,
ADAM28, RPA2, NPM1P21, POU3F1, MAML1, GUCY2F, CEP85, NLE1, CYP2T1P, GPR63, RP11-458I7.1, SPATA2, MIB1, UFSP2, MEGF10, SORCS2, SNX27, CUL3, HCFC2, SENP1, SPOP, HOOK1, FKBP1C, TIGIT, GLMP,
EEF1AKMT3, PHF12, REV1, ZNF41, CHCHD2P9, POU6F2, LYST, ST6GAL2, LGR4, FLRT2, HLA-DQB2, GOLGA6L7, EVA1C, CTD-2194F4.2, AC104451.2, EMID1, CEP120, RPL22P11, HOXB13, HMGN1P10, IER3IP1, AC129778.2, STX2, ZMAT4, L3MBTL4,
MRPL10, RP11-361M4.1, KIAA1958, AKIP1, HNRNPA1P6, POU2F1, NFIB, RANBP6, RASL11A, B9D1, KRABD1, FBH1, RPL18P11, CCDC74A, H4C8, ANO6, ITPK1, RAP2A, MTND6P3, DNM1, RSPO1, SLC15A4, TCEAL1, LRP1B, RPS23P2,
FSTL1, NOL11, RP11-507K12.1, RASA1, STX18, RBM12B, KRABD5, DCN, ZNF226, SERTAD4BP, KLF11, IDH3G, HLA-V, GNG2, RNF170, SCN1A, SLC35D2, PAPSS1, RP1-228H13.1, EZH1, C9orf40, MTND6P18, RPL12P38, B3GALNT2, RP11-48B14.1,
BCAT2, TXNRD3, MDC1, NCK2, TNKS, POLR2M, CMC2, DLX1, PPM1B, H3C6, ARHGAP21, RP11-134K1.2, CSNK1G3, GSK3B, CTNNAL1, PZP2P, APOH, EMILIN1, NUPR1, DZIP1, HECW1, TNS3, COQ5, RPL21P123, CH17-296N19.1,
ERLEC1, RP11-576C12.1, MAP3K2, H1-3, MARCHF5, TAMALIN, COL15A1, NXT2, NAP1L1P1, RPL3P6, ACP6, NPIPB6, SEMA6D, ESRRG, CDH11, DPY19L3, ZNF708, PSMC3IP, AL353662.1, SCAF8, NPIPB5, MICAL1, DDX17, VCAN, UBE2Q1,
AC063976.7, SP3, ARID2, POLR3F, ATXN1, SMAD6, RPS10P2, NUP88, PCDHGB8P, TFPT, MRPL48, PRRT1, SRSF1, PNCK, FAM181B, AC021106.1, ISL2, IRS1, UBE3D, CCDC60, JAK1, FAM169BP, RP11-686D22.7, DLAT, RPS4XP19,
SRGAP2D, ZFHX4, ITGA9, ZEB2, VIM, ABHD15, TRIM52, RPL23AP18, BCL2, LIFR, C1orf115, MGC2752, TRMT61B, CCNH, LYPD6B, MYO1B, HOXA5, PSMC6, UFC1, SLC1A1, STOML1, PTN, NDUFAF4, RLIM, HPS3

Transcription factor: TCF12 (transcription factor 12)
